mmu-miR-92b-3p (part 1 of 2)
Mus musculus, DIANA-TarBase v9

Targets supported by HITS-CLIP (3785):
Mtmr4, Tcof1, Cd28, Hectd2, Arid3b, Dmxl1, Peak1, Imp3, Sepsecs, Abhd2, Slc6a6, Nbr1, Rasd1, Itm2b, Atf7, Zfp36, Ro60, Rfc1, Aff4, Brca2, St6gal1, Nek4, Kmt2e, Heg1, Kdm7a,
Fancf, Rasgef1b, Kntc1, Prr11, Ctnnb1, Kcnab2, Prkab2, Elmod2, Purg, Ubl5, Lrrc42, Atp1b3, Hus1, Gse1, Arhgap45, Gbp5, Gmpr2, Rps6ka5, Scyl2, Arrdc3, Brd9, Mapk1ip1l, Ubr5, Commd1b, Elf2,
Utp25, Btbd7, Rhobtb1, Vps26b, Tasor, Rap2a, Ube4b, Kremen1, Fam120b, Tmem127, Gphn, Ubfd1, Gk5, Kars1, Gpr171, Ipo7, Gopc, Smurf2, Zfp605, Ppp2ca, Ttc4, Pdk1, Calr, Creb1, Suz12,
Nudt22, Tmem179b, Crip1, Zfp81, Ehmt2, Nlrc5, Ppp2r3c, Inpp4a, Mon1a, Ccni, Snap29, Tram1, Usp25, Clk2, Nsmce1, Itsn2, Klf9, Osbpl2, Riok3, Fdx2, Cep104, Lif, Nxpe3, Nipbl, Cyp20a1,
Smndc1, Rc3h1, Smc4, Supt6, Bmpr1a, Osbpl5, Ndufv3, Pcgf5, Nsd2, Etfb, Pura, Ppp2r1a, Mtdh, Pdzd8, Map4k2, Psmb4, Dctn3, Puf60, Scmh1, C2cd5, Lrr1, Rcbtb2, Atp5po, Slc35f2, Fbxo8,
Timm22, Tcf7, Dync2h1, Nfia, Wdr59, S100a1, Pcif1, Mapk1, Taf5, Sart3, Kctd18, Mettl25, Rfc3, Dbi, Cep350, Rac1, Anks1, Fbxw11, Nudt9, Slc19a2, Magi3, Sh3bgrl, Ascc3, Pfkp, Hspd1,
Ppp2r1b, Stk3, Fam133b, Pola1, Rnh1, Daam1, Ankra2, Uba2, Tuba1a, Tor1b, Dtnb, Pogz, Ncoa6, Coq7, Zfp385a, Bcat2, Srprb, Ankrd13a, Zfp276, Rbm12, Kif20a, Faah, Gm5141, Cchcr1, Abraxas2,
Dazap2, Tnks, Slc9a1, Atp6v1c1, Actr8, Banf1, Slc49a4, Clta, Mad2l1, Cyth1, Kif4, Akr1c18, Arhgap12, Tut4, Sde2, Arf5, Sun1, Pgm2l1, Herpud1, Flcn, Frrs1, Npepl1, Klf3, Thumpd1, Cct8,
Zfp871, Bltp2, Ube2w, Calm3, Ncbp3, Abca1, Tm9sf3, Npc2, Adar, Ndufc1, Bap1, Trappc8, Rasgrp1, Mtif3, Kdm5a, Prdm4, Mul1, Itga3, Phf3, Timm29, Pglyrp1, Slc41a1, Phc3, Tmem167b, Rab3gap2,
Snx25, Ercc3, Csnk1g3, Slc25a46, 1810055G02Rik, Rbm12b2, Ndc80, Rnf44, F2r, Gtf2a1, Map2k6, Sdf4, Mbnl2, Casp2, Idua, Leprot, Fnip1, Mtmr7, Clint1, Pnpla2, Ythdf3, Mcm7, Synj2bp, Rif1, Psap,
Adss2, Arhgap30, Mrtfb, Ttc14, Ppif, Wasl, Kif9, Usp6nl, Cxxc5, Pam16l, Naa30, Setd5, Armcx5, Nup107, Ghitm, Efr3a, 2700049A03Rik, Cdc16, Ahsa1, Spidr, Slc16a3, Nsf, Egr1, Cdk13, Clcn4,
Slc36a4, Pdxdc1, Cltc, Tcf12, Arid1a, Aggf1, Capza2, Igsf3, Larp4b, Abcc1, Yars1, Abce1, Spryd4, Tnfrsf14, H1f0, Rab3a, Max, Nup88, Hnrnpa2b1, Runx1, Clpx, Poglut1, Lrch1, Spred1, Cpsf7,
Slc25a51, Slfn5, Pfkfb3, Hps6, Dgke, Bzw1, Atp6v0d1, Zbtb41, Tbc1d8b, Smc6, Slc44a2, Gm45871, Asph, Zkscan3, Nfatc2, Anp32a, Ctsw, Wdr36, Gm43302, Parp1, Bcl6, Kif1b, Prelid1, Ergic3, Tle1,
Asf1a, Atxn1, Zfp974, Vps53, Uck2, Garre1, Vav2, Wars1, Cbl, Nisch, Dyrk2, Kdm2a, Adrb1, Spag9, Itga4, Bag3, Rgs19, Rap1gds1, Stt3a, Cux1, Hells, Tanc2, Ndufa8, Gabpb1, Bmp2k,
Dnajb5, Otud5, Gtf3c3, Fasl, Senp6, Smcr8, Atp11a, Rfx5, Snrpa1, Dcun1d3, Ywhah, Ifi47, Mbd5, Sod1, Clybl, Lifr, Rngtt, Chek1, Ltn1, Ncstn, Nfe2l2, Rnf31, Ppig, Rbms1, Il6st,
Cnp, Dtx2, Abcf3, Fam76b, Slc31a2, Vps8, Kcnn4, Jmjd1c, Txndc11, Mtpap, Rpa2, Ssbp4, E2f4, Zcchc24, Ric1, Fbxw2, Mdh1, Apobec3, Tns4, Notch2, H2az2, Nfat5, Skic3, Mef2d, Cul3,
Plpp2, Srsf11, Nedd1, Trim23, Zfp758, Mlf2, Mthfd2, Fancm, Tmem43, Kat5, Mettl14, Aff3, Cav1, Pcbp2, Pag1, Nav1, Usp40, Ptcd2, Mettl16, Sys1, H2-Q7, Baz2a, Cnot6l, Afdn, Tln1,
Strn, Cep97, Etnk1, Stat3, Rnf8, Larp4, Ndufs2, Pgam1, Zfp41, Scaf8, Lrig2, Irf3, Chordc1, Cggbp1, Manf, Vhl, Plcg1, Zfp622, Ranbp2, Wdr11, G3bp2, Aagab, Zfp106, Srsf6, Tbk1,
Tra2a, Vps54, Hacd3, Zfp706, Dntt, Rdh14, Zdhhc15, M6pr, Tiparp, Zbtb7b, Mynn, Mapk8, Dlst, Tnfsf14, Cdc34b, Trim36, Ssr4, Krit1, Rest, Ccdc167, Cenpq, Xpnpep3, Rbm38, Mettl9, Cab39,
Rhob, Birc6, Galnt3, Ykt6, Gadd45g, Tmco6, Adcy7, Aldh3a2, Ostm1, Tstd2, Prcp, Gtf3a, Atrnl1, Lonrf3, Dimt1, Med14, Dram2, 1600014C10Rik, Glyr1, Ddx55, Nptn, Inf2, Rnf141, Sos2, Slc38a2,
Lcor, Msrb1, Il6ra, Rras2, Ppp1r13b, C1galt1, Sf3a3, Atm, Kdm4c, B4galt1, Tob1, Atp13a3, Cenpc1, Slk, Tbxa2r, Zfp236, Brd3, Trip12, Cdk16, Fam174a, Alcam, Nfix, Rbm15, Atp6v1d, Hectd4,
Samm50, Ube3a, Zfp260, Ccnt1, Asah1, Mcm5, Camk4, Wipf2, AI987944, Eif2s3y, Zfp781a, Fam20b, Ndufb3, Rock2, Acbd6, Numb, Tex2, Taf8, Smurf1, Ppp1ca, Oat, Togaram1, Ddx46, Adam17, Vps13a,
Fam107b, Gm20604, Zfp445, Sf3a2, Dek, Cox7b, Mtbp, Zfp146, Klhdc2, Atrn, Ube2s, Krcc1, Ubash3a, Tmem50a, Afg3l2, Med7, Zfp52, Ranbp9, Copg2, Ncoa2, Bicd2, Strn3, Smad6, Emilin2, Selenoo,
Ankrd46, Tacc1, Trmt6, Msi2, Alkbh4, Sf3b2, Znhit6, Vps26c, Ccna2, Eps8, Usp38, Zdhhc5, Lrp12, Sp1, Cept1, Wdr37, Dlat, Gpr174, Hcfc1, Anxa5, Klf4, Gpr180, Stip1, Cep170, Sgcb,
Fem1b, Lcorl, Zfp949, Zbtb38, Raly, Synpo, Mospd1, Dcaf11, Snx1, Eef1akmt2, Osbpl1a, Tbc1d31, Prf1, Sacm1l, Sertad2, Rad50, Mbtd1, Pgm3, Tax1bp1, Kif3b, Hic2, Acvrl1, Snx30, Wdfy4, Ubash3b,
Cd44, Picalm, Dcaf6, Chic2, Prelid3b, Psmg2, Rab23, Selenop, Dnaaf9, Gbp2, Prpf6, Anapc7, Atf4, Smpdl3a, Dipk1a, Ptpn22, Bcl3, Morc2a, Trp53bp1, Aars1, Ywhab, Nkiras1, Dffb, Parp9, Zfp738,
Romo1, Bptf, Kifap3, Atp2a3, Crk, Copg1, Lpin2, Psmc6, Rnf145, Asns, Zfp54, Zrsr2, Zfp516, Sufu, Ino80d, Hdgfl2, Tm9sf2, Esrra, Ypel5, Harbi1, Dcun1d1, Nkap, Ccnf, Mef2a, Cand1,
Ankrd17, Slc35g1, Zfp143, Zfp386, Trim35, Rcc1, Herc3, Spdl1, Zfp664, Egln3, Cwf19l1, E2f3, Mcu, Dars1, Mis12, Tmem19, Eif2b4, Ugp2, Cyb5b, Flt3l, Pgm1, Tmed5, Noct, Hnrnpab, Hjurp,
Smchd1, Sgo2a, Mdm2, Snx27, Spast, Eif3c, Ccl22, Ldha, Lmbrd2, Zfp747l1, Cpsf6, Tbcb, Tmem170b, Lipg, Fibp, Rps19bp1, Cdca7l, Coa4, Hexim1, Pigx, Thoc2, Psmd6, Asap1, Gmeb1, Faf1,
Tada2b, Scd2, Fam135a, Plod2, Cables2, Zfp994, Ubr2, Tspyl2, Pex6, Atl3, Gla, Myh9, Rchy1, Dcp1a, Pou2f1, Rhoq, Pik3cb, Ap4e1, Med6, Pde6d, Cd27, Mphosph8, Psph, Stil, Sgo1,
Mcl1, Kmt2c, Cytip, Cfap20, Clic5, Daxx, Cdc73, Acly, Serinc5, Mmut, Rictor, Fryl, Lmnb1, Fbxo38, Msn, Fam221a, Efnb1, Slc35a5, Zranb3, Hbp1, Kif2c, Alg11, Rnf38, Bach2, Lats1,
Pml, Zfp180, Cspp1, Ifngr1, Dpp3, Tnfsf11, Snrnp40, Immt, Ctsd, Pi4k2b, Rab1b, Mybl1, Grk2, Jazf1, Tox, Rsrc1, Sgk1, Lin54, Sbno1, Prpf8, Ino80, Lars1, Cap1, Net1, Zzz3,
Tubgcp3, Zfp748, Atf2, Xpo6, Mta2, Atat1, Igf2r, Rbm27, Bard1, Mvp, Tab3, Pole4, Uba5, Tmem209, Plekho2, Acbd3, Mon1b, Drg1, Dclre1b, Luc7l2, Il2rb, Dus2, Ipmk, Tbpl1, Ddx19b,
Tpm4, Hipk3, Chst14, Dhx9, Rala, Pik3c3, Upp1, Tmem245, Slc25a32, Otud1, Cln3, Lsm14a, Myo1c, Dcaf7, Ints5, Supt4a, Zfp395, Lonp2, Frs2, Brd8, Tnks2, Insr, Ap4b1, Trappc11, Zfp609,
Lgals9, Med10, Capn1, Dbf4, Cntrl, Pdia3, Neurl1b, Jcad, Agl, Cdk8, Sec14l1, Topors, Osbpl9, Adnp2, Slc31a1, Slc25a36, Dscc1, Zfp160, Crebrf, Bub1b, Suv39h2, Ppa1, Rb1, Bcl2l13, Egr3,
Filip1l, Fastkd3, Pabpn1, Depdc1b, H2-K1, Atg2a, Trappc1, Cd52, Rfx1, Zfp708, Prpf4b, Hmgxb4, Kansl1, Zfp831, Pef1, Icmt, Gna12, Uqcrc2, Ptrh2, Klhl18, Fli1, Entrep3, Srrm2, Exoc1, Itpr2,
Slc39a3, Bub1, Clock, Zfp930, Gars1, Uty, Eif1a, Golm2, Mbnl1, Gem, Pds5b, Isca1, Nthl1, Ist1, Ints9, Tacc2, Trpm7, Ndufa2, Rasa2, Pprc1, Dab2ip, Ccar1, Akr1c13, Nek7, Eif3l,
Mgat5, Calcrl, Fosl2, Slc35b3, Pde4d, Dpp4, Dgka, Brd4, Gimap7, Man1a2, Magoh, B3gnt2, Ptdss1, Vps39, Smg8, Btbd8, Fbxw7, Vps35, Foxn3, Dap3, Letmd1, Btaf1, Lmtk2, D16Ertd472e, Fkbp15,
Tmem50b, Eif4g1, Znfx1, Rsbn1l, Rab5c, Sdhaf2, Nfkb1, Dcun1d4, Gm6793, Hnrnpk, Arf3, Trim8, Tbrg4, Atp11b, Zfp84, Prrc1, Gxylt1, Slc67a2, Mrpl12, Necap1, Ier3, Tet1, Sec16a, Rab27a, Ahr,
Nedd9, Bms1, Slc4a7, Stau1, Ube2h, Metap1, Eif5b, Fhl3, Sdhb, Xpo5, Fkbp5, Mtmr1, Klhl42, Ergic2, Hilpda, Sfxn3, Tpra1, Bag4, Mrpl18, Ankrd13c, Eloc, Tbc1d14, Heatr6, Arf2, Tent5a,
Cyfip2, Trp53, Fbxo11, Gsn, Tsr1, Tsn, Zmiz1, Usp9x, Ireb2, Bclaf3, Arhgef9, Tnpo1, Swt1, Ccser2, Slc35b4, Lrrc59, Slc30a4, Polr3k, Tvp23b, Ercc6l2, Entpd7, Stat6, Ripk3, Magt1, Nasp,
Hmgcs1, Mctp1, Sntb1, Kpna1, Hgf, Racgap1, Smad5, Chmp1b2, Acad11, Mtmr2, Ptpn18, Tra2b, Mier1, Lnpep, Bloc1s4, Tmem70, Tgs1, Hsd17b12, Ccdc112, Stard4, Ndrg1, Rrbp1, Gabpb2, Gm5148, Slx4,
Etf1, Sec23ip, Atg14, Tet3, Agpat5, Eif4g2, Csnk2a1, Mapk14, Eif2ak1, Top1, Sgta, Pars2, Erp44, Setd2, Dhx16, Bnip3l, Galk1, Ing5, Paip2, Spn, Slc35a2, Serinc1, Ppp1r21, Mink1, Dnajc21,
Capg, Csnk1a1, Pold2, Cdkn1b, Il7r, Map4, Prdx3, Smc3, Rnf115, Hdhd2, Chchd5, Coro2a, Trappc3, Efna5, Ptgfrn, Cd82, Dnajc30, Gpbp1, Mospd2, Adrb2, Prdx5, Orc5, Gatm, Ggnbp2, Prag1,
Zfp292, Setdb1, Hdac10, Pak1ip1, Sft2d2, Zfp148, Ppp2r3a, Med13l, Hk2, Klhl20, Fam168a, Slc25a42, Fbxo9, Tent5c, Cpd, Atl2, Cyb5a, Slc23a2, Haus8, Susd3, Cd47, Rcor1, St8sia4, Usp19, H2-T24,
Rlf, Uhrf1, Kidins220, Acap2, Elovl7, Nampt, Fbxo28, Nfu1, Mcm4, Fam241a, Xylt2, Shoc2, Fntb, Pdss2, Rabgap1, Csnk1g1, Kdm6a, Cenpl, Anxa2, Ipo8, Aifm1, Cct2, Nudcd1, Wdr44, Ifih1,
Kmt2d, Ech1, Cd22, Spty2d1, Lamc1, Dnmt3a, Plekhm3, Themis, Dck, Tmtc4, Sik1, Ppm1h, Cdc5l, Otulinl, Polr3gl, Mfsd11, Mapkbp1, Dnajc16, Baz2b, Dtymk, Zmat2, Synj1, Pck2, Selenoi, Nr4a3,
Zcchc2, Dag1, Abcg1, Parp11, Tmod3, Hectd1, Taok2, Srgap3, Furin, Prdm16, Zfp808, Ppp2cb, Nusap1, Ago1, Tkt, Ssh1, Kmt5b, Tor1aip2, Lrrc8c, Usf2, Snx2, Zfand6, Sgms1, Sh3glb1, Xrn2,
Rnf4, Stk4, Tceanc, Dvl3, Zscan26, Pex3, Syngr2, Tardbp, Mmd, Phip, Ppp2r5a, Ecm1, Suox, Plaat3, Adam19, Stx17, Gprc5a, Kbtbd11, Uqcrfs1, H2-Ob, Prep, Malt1, Nacc1, Plcl2, Clk3,
Arl5a, Zfp866, Eif3d, Psmb8, Cilk1, Hivep2, Echs1, Septin6, Hnrnpll, Itgb7, Itpkb, Jarid2, Satb1, Ifit2, Dpy19l3, Tpp2, Trim28, Tspan2, Zfp937, Knstrn, Ahdc1, Rnf157, Dpp8, Skida1, Usb1,
Ctdspl2, Mcm2, Ndfip1, Zfp827, Cfi, Zmym3, Lrrc58, Herc2, Mtx3, Taf1, Tmc8, Hcfc2, Iqgap2, Map4k4, Brwd3, Zfp26, C9orf72, Osbpl8, Wiz, Hpf1, Camk2n1, Exoc6b, Fth1, Setd3, Polr2i,
Ubl3, Gosr2, Cacna1a, Zc3h15, Ythdf2, Polr2b, Ier2, Ncapd2, Wrnip1, Fbxl4, Mgat2, Mms22l, Zfp770, Yrdc, Lnpk, Yy1, B4gat1, Nin, Mysm1, Rps6ka3, Nab1, Ccnl2, Lrp6, Tubgcp6, Ak4,
Map3k3, Ptch1, Tmpo, Dock9, Erap1, Gtf2a2, Mbp, Bub3, Cert1, Map4k5, Zfp51, Man2a1, Rbm47, Marchf7, Sncb, Cdc42, Vamp3, Rab10, Rnf128, Lrrc57, Pbdc1, Ube2l3, Pam, Strap, Fuca2,
Nudt5, Esf1, Vamp2, Ankhd1, Aifm2, Atp5f1e, Itgb1, Tent4b, Mrpl20, Mzt1, Cdc23, Pum2, Zfp667, Trp53bp2, Cnep1r1, Prkacb, Cdt1, Aldh9a1, Zfp322a, Pcna, Pcm1, Scamp3, Prkcq, Nup188, Sec31a,
Paics, Zmym4, Rgs2, Vps13b, Smg7, Rnf40, Lemd3, Ski, Sec24b, Map2k4, Zfp91, Stag2, Gfm1, Diaph3, Tmem135, Plaa, Parp14, Siah2, Inpp5b, Rpp14, Itgb2, Mapk8ip3, Npc1, Bmf, Casz1,
Kantr, Mycbp2, Parp3, Ppil4, Herc1, Pole, Mycbp, Cox6b1, Fchsd2, Sec24c, Anapc1, Herpud2, Ptprc, Tent4a, Plekha2, Gtf2f2, Traf3, Itpr3, Naa50, Fbxo3, Far1, Bcl7a, Bsn, Arhgap15, Pop4,
Nup93, Rcor3, Acvr2a, Mier3, Stat4, Rnf214, Vamp8, Zrsr1, Ufm1, Abcd3, Rassf5, Tmem106b, Pias4, Lrrc1, Dusp2, Lcp2, Pde3b, Psmd12, Gnl2, Irf2bp2, Mau2, Lman1, Nol8, Pdcd7, Pdcd1lg2,
Frg1, E2f2, Tbc1d15, Gzmb, Sptlc1, Mia2, Arhgap4, H2-Q4, Runx3, Atcay, Pafah1b2, Setx, F2rl1, Trio, Crim1, Senp2, Nmt1, Acaca, Hnrnpa3, Elf1, Itpripl2, Ndufa5, Snip1, Arfip2, Tep1,
Bahd1, Spata6, Ammecr1l, Rfng, Jmy, Atp2b1, Casp6, Golga3, Adamtsl3, Pgap2, Glod4, Cep55, Zfp780b, Rnf2, Grhl1, Pex14, Diaph1, Lyar, Lsp1, Impa1, Copa, Ndufs7, Eif2b1, Grsf1, Rad54l2,
Zfp319, Aicda, Wbp11, Ubl4a, Herc4, Mtmr6, Niban2, Apbb1ip, Zfp932, Ddx42, Phf5a, Wdr82, Klf13, Pou2f2, Git2, Gls, Ripk2, Psmc2, Sfmbt1, Gpm6b, Raph1, Cct4, Idh3a, Tbce, Ankrd24,
Atp6v0a1, Ar, Dhx8, Pknox1, Flnb, Golph3l, Echdc1, Tcf4, Top3a, Ets1, Tut7, Lpcat3, Dcp2, Itprid2, Mgat4b, Ubald2, Taf15, Snupn, Oga, Prr14, Yes1, Cul4b, Mtmr3, Ube2r2, Lrp10,
Samhd1, Cyp4v3, Ash1l, Zmym2, Jade2, Dzip3, Homer1, Zmym5, Mon2, Ahctf1, Alg8, 9530068E07Rik, Gpr146, Mmgt1, Trib1, Psd3, Grcc10, Pik3c2a, Akap11, Ep300, Edc4, Tnfrsf4, Jrkl, B3galnt2, Cep85l,
Gja1, Dusp1, Abtb1, Cnppd1, Rpl13, Plek, Tmem33, Ints14, Atxn10, Rpl15, Srek1, Clasp2, Lss, Zeb2, Flna, Gramd2b, Bscl2, Chmp7, Pip5k1a, Rpl3, Adgra3, Sf3b1, Slc25a30, Pals1, Mybbp1a,
Sec24a, Smim10l1, Dop1a, Kif2a, Dusp6, Zfp948, Ggta1, Phf20, Phf12, Vrk2, Knl1, Fyb1, Snx18, Wdr75, Ctcf, Rab11fip2, Zfp280b, Chm, Dennd10, Pigt, Pank3, Cetn3, Map3k2, Afg3l1, Lpp,
Purb, Ints7, Rnf213, Ift80, Papola, Hspa4l, Pias1, Irf2bpl, Mecp2, Hif1a, Ostc, Arl6ip5, Timm17b, Znrf2, Actn4, Dlg1, Pcmtd1, Impa2, Spg21, Med19, Dhx58, Dync1i2, Tagap, Rai1, Lmln,
Grn, Dus3l, Mrpl39, Bcas2, Bpnt2, Atg101, Dnajc18, Lyst, Dnajb9, Ddx3y, Syf2, Cd200, Zfr, Nceh1, Vamp4, Mapre2, Mtm1, Txnl4a, Mdfic, Fam98a, Slc26a2, Ptpn7, Spry1, Jade1, Mtf1,
Heatr5a, Zfp809, Nckap1l, Dnajb12, Nme7, Pip4k2a, Rraga, Lpar6, Lactb, Slc7a1, Psd4, Prkch, Rlig1, Spcs1, Fam216a, Sec23a, Rnft1, Socs5, Fhip1b, Casd1, Rbfox2, Cobll1, Slf1, Dnttip1, Papss1,
Srsf1, Phlpp2, Btla, Ube2o, H2ac8, Lipe, Stc1, Hs3st3b1, Nup155, Slc5a3, Dock11, Rev1, Hmgcr, Golga7, Tmem161b, Hook1, Sptbn1, Tnfsf9, Syne4, Pla2g15, Mrpl51, Me2, Abhd17b, Skic2, Prc1,
Trrap, Pik3ca, Glud1, AW209491, Gpr65, Prkag2, Atxn3, Cops8, Fxr1, Asb1, Sos1, Plscr3, Usp3, Il17ra, Kdm3a, Ugcg, Ppp3cb, Fancd2, Usf3, Klf7, Psmd1, Kbtbd8, Zfc3h1, Ly6a, Lias,
Birc2, Marchf5, Il21, B4galt5, Ccdc88b, Arhgef18, Dnajb14, Fbxw9, Bcl9, Tcea2, Abhd10, Insig1, Srgn, Fyn, Pnrc2, Igf1r, Ifnar1, Emc6, Kdm5c, Nup98, Phf6, Ssr2, Ankrd10, Utp14b, Klhdc3,
Tshz1, Skil, Prmt9, Cse1l, Ppp4r3b, Brwd1, Anapc2, Rbis, Fkbp11, Prkar1a, Mtap, Amfr, Braf, Zfyve27, Hbegf, Plekha1, Fancc, Dennd4b, Champ1, Slc4a2, Fkbp4, Treml2, Mt2, Vps45, Myo5a,
Melk, Fkbp2, Dusp5, Rab14, Rfc2, Ncapg, Stk40, Tnfaip3, Fbxo48, Ldlr, Tk1, Nsmce2, Tbc1d13, Eif1b, Erlin1, Utp15, Ttc7b, Gtf3c4, Desi2, Rad21, Trmt1l, Zbtb4, Uggt1, Pkm, Nsg2,
Rimoc1, Rnf103, Serpina3f, Anp32b, Gpx1, Ppp6r3, Tfg, Plrg1, Spag5, Nfyb, Kat6a, mt-Nd5, Ttc9c, Abcg2, Grap, Zfp574, Fmr1, Rnf20, Qser1, Cd164, Aldoa, Arap2, Bcor, Irs2, Ruvbl2,
Zfp759, Ngly1, Otud7b, Map3k7, Setd1b, Pcmt1, Cbll1, Sesn1, Prkab1, Metap2, Ing4, Atosa, Srsf10, Copz1, Rbm15b, Syne3, Pcca, Arfgef1, A630001G21Rik, Dgkd, Cab39l, Tspan5, Map3k15, Limd1, Wapl,
Park7, Pus10, Slc25a1, Exosc3, Mppe1, Fpgt, Rnf14, Pip4p2, Ankfy1, Abl2, Aco2, Mrpl33, Mbnl3, Zfp800, Gucy1a1, Atp5f1c, Ccnt2, Atp2a2, Psme1, Snapc1, Hipk1, AI597479, Socs3, Nfic, Tmem65,
G2e3, Ikzf5, Tmem263, Tbl3, Traip, Csde1, Fhip2b, Tubgcp5, Psmb2, Cnot9, Inpp4b, Pdlim5, Nr2c2, Polq, Sema4c, Fubp1, Ccdc28b, Ash2l, Pelp1, Tial1, Zdhhc21, Ing3, Rhot1, Atp5pb, Vsir,
Slc30a1, Tdrd3, Vapa, Ncoa3, Snx9, Paip1, Csrnp1, Cd74, Ubap1, Ercc6l, Med12, Tbc1d19, Neu3, Eif5a2, Elavl1, Dld, Hs2st1, Sash3, Blm, Dennd6a, Zfp790, Mfap3, Kif20b, Bend4, Epb41l2
